Organism: Mus musculus
Source: Mouse Genome Informatics, Mammalian Phenotype annotations of single-gene genotypes

Genes whose perturbation gives this phenotype (15):
- Ppp3ca (protein phosphatase 3, catalytic subunit, alpha isoform): Ppp3ca<tm1Jse>/Ppp3ca<tm1Jse> PMID:12773574
- Stac3 (SH3 and cysteine rich domain 3): Stac3<tm1a(KOMP)Wtsi>/Stac3<tm1a(KOMP)Wtsi> PMID:23626854
- Synm (synemin, intermediate filament protein): Synm<tm1.1Ics>/Synm<tm1.1Ics> PMID:25179606
- Obscn (obscurin, cytoskeletal calmodulin and titin-interacting RhoGEF): Obscn<tm1Chen>/Obscn<tm1Chen> PMID:31098411
- Myf5 (myogenic factor 5): Myf5<tm2Tajb>/Myf5<tm2Tajb> PMID:17961534
- Atp7a (ATPase, copper transporting, alpha polypeptide): Atp7a<tm1.2Mlke>/Y PMID:27293072
- Pla2g4a (phospholipase A2, group IVA (cytosolic, calcium-dependent)): Pla2g4a<tm1Jvb>/Pla2g4a<tm1Jvb> PMID:12808451
- Tmem182 (transmembrane protein 182): Tmem182<em1Cya>/Tmem182<em1Cya> PMID:34427057
- Pabpn1 (poly(A) binding protein, nuclear 1): Pabpn1<tm1.2Gpvl>/Pabpn1<+> PMID:28575395; Pabpn1<tm2.2Gpvl>/Pabpn1<+> PMID:28575395
- Gas7 (growth arrest specific 7): Gas7<tm1Slch>/Gas7<tm1Slch> PMID:22662195
- Dmd (dystrophin, muscular dystrophy): Dmd<mdx>/Dmd<mdx> PMID:3209690; Dmd<mdx>/Dmd<mdx> PMID:26566673; Dmd<mdx>/Y PMID:3209690; 1 more
- Mstn (myostatin): Mstn<tm2Sjl>/Mstn<tm2Sjl> PMID:18286185; Mstn<tm1Sjl>/Mstn<tm1Sjl> PMID:18286185
- Myoz1 (myozenin 1): Myoz1<tm1Eno>/Myoz1<tm1Eno> PMID:18846255
- Tnnt1 (troponin T1, skeletal, slow): Tnnt1<tm1Jin>/Tnnt1<tm1Jin> PMID:24445317; Tnnt1<tm1.2Jin>/Tnnt1<tm1.2Jin> PMID:24445317
- Fkrp (fukutin related protein): Fkrp<tm1.1Pg>/Fkrp<tm1.1Pg> PMID:26574668

Phenotype: increased skeletal muscle fiber diameter
increased width of the cross-sectional distance that extends from one lateral edge of a skeletal muscle fiber, through its center and to the opposite lateral edge
Identifier: MP:0009401
Parent terms: is a increased skeletal muscle fiber size
